Transcription factor: GRHL3 (grainyhead like transcription factor 3)
Species: Homo sapiens
Database: ChEA3 tissue library, prostate
Content: genes co-expressed with the factor in samples of this tissue

Co-expressed genes (300):
TGM5, EPHX3, TMPRSS4, CRYBG2, DUOX2, NECTIN4, ZNF750, SDCBP2, FA2H, DUOXA2, CAPN14, RP11-314N13.10, CLCA4, FOXI2, TPSP2, PTPRH, DUOXA1, CYP2AB1P, B3GNT8, RNF39, NCCRP1, GRHL1, MUC20P1, KRT23, RHCG,
KRT13, PGLYRP3, TRIM31, DNAJC19P3, DENND2C, KRT17P1, VGLL1, AC011513.3, ELF3, HLA-G, KRT16P3, CEACAM7, PADI1, APOBEC3A, CLDN4, KRT17P2, MUC21, MAP3K8, KRT78, OVOL1, GPX2, KRT4, EPS8L1, HCG4P8, AC015688.3,
CEACAM5, DTX4, DHRS9, PRSS22, MYZAP, HCG4P11, NR1D1, RNF223, HCG4B, TTC9, SPRR2G, TMEM51, MXD1, PIK3IP1, CXCL17, WFDC2, TACSTD2, SPRR3, RNASE7, AC069513.1, LCN1P1, RAPGEFL1, KLF5, APOL1, SGPP2,
DEFB1, ARTN, ECM1, CEACAM6, MUC20, GABRR2, RHOV, PLAAT2, GALNT5, DUSP5, B4GALNT3, SLC25A47P1, ALOX12, CASP1P2, HCAR3, VILL, AKR1C2, GLRXP3, HK2P1, KRT19P1, KPNA7, LYPD3, SMIM5, TTC22, MUC4,
CDCA4P2, SULT2B1, ZBTB7C, GCOM1, SERPINB3, PIM1, GJB4, SRPX2, RNF183, TGM7, RASSF5, GRB7, ADM, GGT6, TJP2, AC234582.2, CYP4F11, EDN2, MTCO1P40, KRT16P1, FOXQ1, ARRDC2, LPCAT4, IER5, ADGRF4,
AC005626.3, PRDM1, RNF19B, ZC3H12A, DAPP1, TJP3, FOXN1, LIPH, IFFO2, TMBIM1, B3GNT3, AMN, CH17-431G21.1, SCGB1A1, KRT16P2, SLC26A9, DEDD2, SPOCD1, RAB11FIP1, BICD1P1, FUT3, GPRC5A, DSG4, AKR1C1, GADD45A,
TMPRSS11D, PDLIM4, IRAK2, PPP1R15A, CSTB, S100P, IL1R2, PGCKA1, ABCA4, IFNGR2, INPP1, CEACAM1, GNA15, MAB21L4, TBC1D3D, MACC1, NEURL3, TICAM1, GBP2, ADGRF1, ADAM8, MYH14, LRRC8A, BCL10, KLK10,
DUOX1, PLEKHG6, SMCO2, CYP4F12, SMAD3, RP11-342M1.6, RHBDL2, GABRP, HS3ST6, HLA-H, PLEKHN1, ABI1, SCGB3A1, GARIN4, ZDHHC13, GJB3, CYP2B7P, TMEM92, ASS1, CARD17P, MYO5B, CXCL16, HCG4P7, MTCO3P22, PPP4R4,
KCNK1, TBC1D3C, SERPINB1, ANXA1, BNIPL, CD7, TMPRSS11A, ARHGEF10L, LAYN, TMEM238L, RP13-104F24.3, DHRS3, IFNLR1, KRT17P3, GTF2IRD1, RP1-20N18.4, SMURF1, GSDMC, C15orf62, HAPLN3, PSTPIP2, RPTN, CNKSR1, IL20, SPNS2,
GBP3, MAP3K9, HCG4P3, KAZN, C10orf55, TGM1, LY6D, MSLN, HES1, CYP2A6, CYP24A1, MAP1LC3B2, FOXE1, PLAUR, SYT8, RPL39P5, KRTAP3-1, TBC1D3E, LDAF1, CAMTA1, WHAMM, MOB3C, GATA3, SBSN, SEMA3B,
RDH13, IRF6, BATF2, SLC20A2, GTF2B, ALS2CL, RIPK4, AC005794.1, HCAR2, IL1RN, PLBD1, TRIM29, PPARD, CD55, CLDN1, GBP1, NLRP7, TIAM1, ACTG1P14, BMP2, DENND2D, HSPA6, SPSB1, ANKRD65, GAREM1,
KCND1, ETS2, GJB5, TRAF6, REN, BPIFA2, HMGA1P1, HBEGF, RP11-927P21.5, GLUL, B3GNT7, LGALS3, AC016708.2, PABPC1P1, GPR15LG, TNFAIP3, IRF2, PHLDA3, CTD-2576F9.1, NOS2, CAPN8, MYCL, INSYN1, AMPD3, ANKRD22
